Organism: Homo sapiens
Source: Harmonizome dataset TISSUES Text-mining Tissue Protein Expression Evidence Scores
Set type: tissue
Association: protein-tissue associations from automated text-mining of biomedical literature
Measurement: association by text-mining

Genes (664):
CD4 IL2 MBP LCK CCR5 TRAC KNTC1 ACOT1 ERVW-1 IL2RA IL4 HLA-A ATL2 CD3G HLA-B TNF APOBEC3G CXCR4 FYN HLA-DRB1 FASLG TMEM11 TMEM132D NELFCD THY1
JAK3 PLCG1 PRF1 CNTN2 ICAM1 CD69 IFNA1 SRC CSF2 MOG CD247 LCP2 IL5 HLA-C CD5 CD58 TAT CD7 HLA-DRB5 SAG MT4 LTA ITGAL IL1A CCR3
IL3 PTPN3 SRSF1 CD40LG CD1B HSPD1 MT1B CXCL12 NFAT5 CD80 ITGA4 PTPN11 JUND ADA WDR11 TGFB1 CAMKV TRIM5 CD3D CCL3 JAK1 SERPINH1 BCL2L1 PDCL HLA-DRB4
IL10 NFKBIA PTPN12 CNTN5 REL JUN PTPRD CD40 IL9 TFDP3 ICAM3 PDC CASP8 CCND2 PLP1 TFRC TNFSF10 IL1B IL15 RBP3 HBZ CD44 CD8B CDR2 APOBEC3H
CD276 LAT CASP3 MYB STAT3 CXCR3 LOXL1 ANXA5 GZMB NOB1 CCL13 CCR1 FOS CACNA2D4 TXN CD2 CR2 APOBEC3D PNP CD81 CD48 VAV1 FN1 CD86 TP53
CCR2 JUNB CTLA4 FCER2 AKT1 MMP11 PTPRCAP JAK2 CD8A FOXP3 CCR4 CD1C BST2 B2M TMPO PTPRC VCAM1 PSIP1 MT1F CREB1 GNG8 ITK STAT1 IL4R HLA-E
CDK6 MRAP GPR15 NCAM1 IL9R PPIA GATA3 TG TNFSF13B BANF1 TAL1 CD79A CBL STIL GRB2 BCL3 CCND3 LGALS1 IL7 SARS1 HLA-DQB3 EPOR FBXO17 OAT ATM
COMMD3 CD19 BCL11B IGHV3-30 IL6 BIRC3 XIAP MT1H SELL IFNG MT1X MT1G TNFRSF1A NIFK BIRC5 TRBV5-4 CD28 FADD SYK DPP4 CD6 TK1 HRAS MT1E DGKA
BAX CD38 ALB CCR7 RAF1 CDK4 TSHR ZHX1 ICAM2 RAG2 DNTT MED10 BCL2 IFNB1 HSPA9 VPS50 LYZ LYN ABL1 ETS1 CDR1 CCNT1 C1R SKAP1 HLA-DPB1
YY1 PTPA TYK2 KCNG1 CCND1 PLVAP TNFRSF21 WT1 MAPKBP1 NBPF15 TRAV38-2DV8 NBPF9 LGALS9 PMEL APOBEC3C CCR8 KRAS SOS1 RASGRP1 INS HEXIM1 LSP1 KHDRBS1 NDUFA5 PTPN13
TNFSF4 PLEKHA3 FYB1 PDLIM7 SCGB2A2 B3GAT1 TNFSF8 BIRC2 MRPL37 CCL22 INMT NFKBIB TRGC2 METTL9 OR10A4 PI3 CD34 MT1A PARP1 H2AC20 H2AC19 H2AC18 BCAR1 SPN RELA
STAT5A ITFG1 IRAG2 HS1BP3 GAB2 FCGR1A NR3C1 GOLIM4 CXCL10 GAD2 EIF3M CDA PRR7 RNLS CIITA CKAP2 CXCL8 GLB1 TF CD72 MT2A CR1 CENPV GZMA PPIB
MRPS31 CD59 CASP9 LAMP1 IL26 GFI1 NBPF10 CD47 TMBIM6 AIFM1 RMND5A KIR2DL1 HRG HPRT1 TARS1 CCR9 POU2F1 CARD17P MICA LRCH1 SERPINA2 HSPA4 CEP57 CCR6 IL1RN
TXNIP FBXO10 USP21 NPTN ITGAM APOBEC3B SLK CDK1 IRF1 SRPRA MOV10 TPO TICAM2 INPP5D ADAR STMN1 POLR1D GNLY CDKN2A FUT7 PRL CD46 SEMA7A MYC ITGA6
GTPBP1 MB HRK STAT4 TPBG PHB2 POU2F2 MAGEA3 PPP1R14B SERP2 KLRK1 HTRA2 ZCCHC7 MLANA ADAM15 PLD3 WAS POLDIP3 IRF2 DHX32 ANPEP NFKB2 KLRB1 GTPBP2 AFF4
LY6E LGALS3 SIVA1 HDAC9 LINS1 CCL4 IGLV7-43 HIGD1A RPL23 PPP1CA ANO7 ZNF16 TGM2 RBFOX2 CD209 FAF1 SH2B3 MMP17 POU2AF1 SERPINB6 IL6R IFNGR2 HSP90AA1 IL13 MAPK1
GLIS2 PPP2CA CD53 TCHH MNX1 NDUFA13 CD55 SLA CDK2 STAT6 PTHLH PPP6C PIGA PSMB11 LPO ZNF77 CIB1 MTMR1 CASP2 IMMT PPP5C PGK1 PPP3CC PLSCR1 ARL14
STAT5B PPP2CB TGFB2 SLCO3A1 ARL6IP1 SLA2 HLA-DQA1 RAG1 MPLKIP CD83 MSN VIL1 DNAH8 RALY NCK1 COL17A1 TRAT1 ODC1 ZNF7 CMKLR2 PPEF1 MAL CANX CD82 PPCDC
CD1D PPP1CB BPIFC ALPG ALPP ZHX2 H4C3 ALPL H4C15 H4C2 H4C1 H4C6 H4C4 H4C12 H4C11 MYCT1 H4C9 H4C5 H4C8 H4C14 RBM15 H4C16 TNFRSF18 H4C13 LILRP1
IGKC MAP4K5 IFNA2 HNRNPLL PSMG1 CCL4L2 CD27 PPP3CB HCFC1 FMNL3 CCL4L1 NGFR HCK TBX21 LTF MIF LAG3 CLNK PPP1CC ARHGAP44 HECW1 RP9 RELB ITGA5 FUT4
CCL17 CASP10 SCD5 UMOD SATB1 HDAC11 IL31RA TLCD3A GSTA1 IKBKB CD74 SRSF7 SOCS3 IL18 DSG3 PPP3CA MAG TOP1 THEMIS COG5 PDE7A VIPR2 MUC1 TSKU CAMK2B
CDKN1A FKBP1C PASD1 GFI1B RANGRF HSPB3 TSG101 MAPK8 LMO1 FCER1A PRSS3 CD37 LYL1 SPTLC2 PRDM2 NCR3 ENGASE MTDH CDC37 ANAPC5 CSF2RA C8G COX6A1 LRBA IL21R
DYNC1I2 REV3L ESYT1 TSC22D3 SHKBP1 ST14 CHPF MMP12 ME2 CYLD ME1 IL3RA RPGRIP1 IL5RA ME3 CRYBB1 ANXA11 HSPA1B KLK15 SERPINA7 ABCG2 PLA2G10 TPSG1 PIGN PANX1
DEAF1 FCGR2A DFFA FOXO3 FAP NFIL3 TRIM47 TNP1 CXXC5 CRTC1 SLCO1A2 TIMD4 CCL3L1 CPD MT3 DUSP5 PLA2G2A EPCAM PIR DCK CFH TFAM EMP2 HSPB7 ADAM8
DCT DDX4 HSPA1A BHLHE40 KLHL2 MTO1 PMS1 ADSS2 BRD4 BCL2L11 PTPN2 EIF2AK4 GRAP2 RIPK2 MMP16 PDHX ALYREF ACTG2 P4HTM TNKS2 LIM2 TNFRSF10A MOGS MYBL2 PRP4K
KIF11 TLK1 RPS6 CACNA1H CCL27 NPB NDUFB9 NEXN MAPK11 STK4 ADH4 PDS5B HVCN1 CKMT1B ECI1 CKMT2 PRKD3 CACNA1B ABCB1 ADORA3 PLK4 DROSHA MVP ADCY1 DAXX
PRDM1 GABARAP HSD11B2 ROBO1 TTR KLRG1 E2F1 ADH1B MARK3 RNASEH2A PCSK6 NME3 NME4 WARS1

Gene list: t-lymphocyte cell line
